Organism: Canis lupus familiaris
Source: Gene Ontology annotations
Aspect: biological process
Evidence codes: IEA electronic annotation

Genes annotated directly (1):
- NT5C (5', 3'-nucleotidase, cytosolic): involved in, IEA

GO term: dTMP catabolic process
The chemical reactions and pathways resulting in the breakdown of dTMP, deoxyribosylthymine monophosphate.
Identifier: GO:0046074
Synonyms: dTMP breakdown; dTMP catabolism; dTMP degradation
Parent terms: is a pyrimidine deoxyribonucleoside monophosphate catabolic process; is a pyrimidine deoxyribonucleotide catabolic process; is a dTMP metabolic process
